# GO0016255 attachment of gpi anchor to protein

Organism: Homo sapiens
Source: miEAA, miRWalk GO mature

microRNAs (16):
- hsa-miR-17-5p
- hsa-miR-16-5p
- hsa-miR-3157-5p
- hsa-miR-877-3p
- hsa-miR-92a-3p
- hsa-miR-590-3p
- hsa-let-7b-5p
- hsa-let-7e-5p
- hsa-miR-331-3p
- hsa-miR-7-5p
- hsa-miR-34a-5p
- hsa-miR-26a-5p
- hsa-miR-1-3p
- hsa-miR-204-5p
- hsa-miR-155-5p
- hsa-miR-941
